Organism: Homo sapiens
Source: ChEA3 tissue library, brain
Content: genes co-expressed with the factor in samples of this tissue

Co-expressed genes (300):
F2RL3, RP11-749H20.3, CA5A, SHISAL2A, PDE6A, KLRD1, PGBD4, KCNK6, CFAP69, CYP1A2, HNRNPA1P54, AMD1P4, CTCFL, HTN1, SLFN12L, RP11-307A17.2, ZC3H11D, TECRL, HELB, TCF23, ACTG1P17, TRIM72, KIR3DX1, MARCKSL1P2, RDH16,
HOXB13, RP5-1000K24.2, PARP15, MYLK3, RNF125, AP002962.1, ALPK1, TPH2, GBP4, GGT6, IYD, GALR1, NIBAN3, NPFFR1, RP11-153M7.3, TNFRSF9, SAG, NXNL2, GSDMA, ACSM2A, IKZF3, NUGGC, TOGARAM2, OLA1P3, KCNE4,
TRA2A, CLN3, RP11-285M22.2, SACK1F, TMEM212, ADGRE2, SH2D3A, SPN, KCNJ14, SLC29A4P1, REXO1L1P, C4BPB, SRMP1, KYNU, TCAF2, LRRC74B, OPRD1, CHST5, ANKRD10, TMPRSS11B, NENFP2, RP11-484L7.2, PTGIR, TRAPPC3L, ADNP,
TFF2, TRIM73, HCAR1, POTEC, ANKLE1, DELEC1, TIGD1, CTC-281F24.3, TMEM202, LDHAL6CP, RP11-232D9.1, ACOXL, ZNF26, ZNF557, TRIM38, CYSLTR1, RP1-76C18.1, ETNK1, PRRG4, EPPIN, MTO1, RP4-717I23.2, ATP10B, ALG1L1P, ATP8B3,
RP11-286N22.8, GCSAML, ANKS4B, PIGR, ACOT11, CASP14, PBOV1, UBE2Q2P12, ARHGAP15, ZNF471, ZBTB8B, CABP4, C6orf132, GADL1, HRG, ZNF891, CA5B, EFCAB3, HTN3, PKD1L2, AC008565.1, ORC4, ZNF665, RP11-455G16.1, USHBP1,
SLC35A3, CNKSR3, NECTIN4, CCDC200, FBXO48, ACSM2B, RP11-10O17.1, CCL28, SCIN, CFAP107, SLC9A4, SERPINA10, KLRK1, SHPRH, POU2F3, EYS, TMEM182, TLK1, PTBP2, SLC25A45, RAD52, AKR1B15, ADH4, OCLN, KCNA7,
TNFAIP8, PMS2P1, CLN5, CTD-2062F14.2, OPRM1, RP11-697H10.1, ZNF674, HNF4A, RP11-568K15.1, CCDC122, ITK, RP11-386I23.1, MS4A10, DENND2C, SFT2D2, SLC30A2, CCDC169, STRN3, SEC14L6, RP11-169L17.3, TLCD2, OPHN1, XAF1, GSTO2, GSG1,
CRACR2A, C4orf36, BMS1P1, MR1, UGT2A1, SLC4A1APP1, POLR2J3, FCAR, IL12RB1, WDPCP, PCDHA4, CTD-2554C21.2, SPATA6L, MDM4, METTL21EP, C5AR2, CDKL1, TMEM236, ARID2, SLC5A1, MCOLN3, UGT1A1, NCMAP, IGDCC4, SFXN2,
ADGRF1, MGAT4C, ZNF562, RP11-536C10.3, LRRC57, WTIP, CRX, SOX4, LINC02898, FUT2, ASB3, GTF2IP7, MRPL42, TMEM33, NHSL1, ZNF793, ABHD12B, PTPN7, OR7D2, SLC47A1, CYP4F3, CYP3A5, FRK, CRB1, RP11-526A4.1,
NANOG, AICDA, EMX2, SLC22A25, ZNF814, REL, RAD51D, LCLAT1, CASP10, MTHFD2P1, VNN3P, MORC4, DYNAP, HSD17B13, TMEM154, POU5F2, AC114776.1, HSD17B2, CATSPERB, RP11-229P13.2, FFAR2, ZNF101, PUS7L, FCRL5, TIMM23B,
RP11-15G8.1, MCOLN2, CYSLTR2, PNLIPRP1, CYB5R5, XPNPEP3, SHISA9, G6PC1, TEX9, STAG3L3, GLB1L3, FYB2, GLIPR1L2, LILRA2, MPV17L, ZNF286A, ZNF333, STK31, C16orf54, MLANA, CCDC38, TPTE2P2, CLEC7A, BAZ2B, CIROZ,
SLC14A2, IQCF3, SH2D6, DCLRE1C, PABPC1P11, DAAM1, INTS6, ZNF969P, TOR1AIP2, FOXL2NB, LY9, ZNF195, ALG10B, ZNF556, OTUD6A, CPM, STARD8, PCBD2, AC156455.2, CDH17, RP11-646I6.3, ADAM29, MDS2, TCF4, CSNK1A1

Transcription factor: ZNF66 (zinc finger protein 66)
